histone acetyltransferase binding
Bos taurus, Gene Ontology annotations

Binding to an histone acetyltransferase.

Identifier: GO:0035035
Synonyms: histone acetylase binding
Parent terms: is a enzyme binding
Aspect: molecular function
Evidence codes: IBA biological aspect of ancestor; IEA electronic annotation; ISS sequence or structural similarity

Genes annotated directly (2):
- MEF2A (myocyte enhancer factor 2A): enables, ISS; IEA
- KANSL1 (KAT8 regulatory NSL complex subunit 1): enables, IBA

Genes annotated directly: enables, IEA (13):
BCAS3, CEBPB, CITED2, ECD, FOXP3, GLI3, MYOCD, NR4A3, PCNA, SIRT2, TAF7, TRIM68, TRIP4
